GO term: podocyte apoptotic process
Species: Sus scrofa
Database: Gene Ontology annotations
Description: Any apoptotic process in a glomerular visceral epithelial cell.
Identifier: GO:1903210
Synonyms: glomerular podocyte apoptotic process; glomerular visceral epithelial cell apoptotic process
Parent terms: is a epithelial cell apoptotic process
Aspect: biological process
Evidence codes: IEA electronic annotation

Genes annotated directly (1):
- EDNRA (endothelin receptor type A): involved in, IEA
